Organism: Mus musculus
Source: MSigDB 2026.2.Mm, GO biological process

Members (53):
Abcg2, Tmem14c, Zeb2, Fam210b, Dct, Cited1, Fxn, Myo5a, Slc24a5, Atp7a, Slc7a11, Abcb10, Wnt5a, Mc1r, Hnf1a, Alas2, Slc6a9, Pmel, Uros, Snx3, Rapgef2, Hemgn, Srrd, Rab38, Mfsd12,
Atp5if1, Cox10, a, Appl1, Abcb7, Flvcr1, Slc11a2, Tyrp1, Cpox, Rpe65, Cdh3, Trpc1, Alad, Hmbs, Oca2, Opn3, Alas1, Cox15, Urod, Pgrmc1, Sox2, Pomc, Gipc1, Ctns, Ppox,
Slc45a2, Fech, Tyr

Gene list: GOBP_PIGMENT_BIOSYNTHETIC_PROCESS
pigment biosynthetic process
Exact source: GO:0046148
